# DYCLONINE

Organism: Homo sapiens
Source: Probes & Drugs

Targets (40):
- HRH3 (histamine receptor H3): biochemical pActivity 5.41
- FTL (ferritin light chain): biochemical pActivity 4.5
- SCN1A (sodium voltage-gated channel alpha subunit 1): blocker; drug target
- SCN7A (sodium voltage-gated channel alpha subunit 7): blocker; drug target
- ADRA2C (adrenoceptor alpha 2C): biochemical pActivity 5.08
- HRH2 (histamine receptor H2): biochemical pActivity 5.5
- SCN2A (sodium voltage-gated channel alpha subunit 2): blocker; drug target
- ALDH1A1 (aldehyde dehydrogenase 1 family member A1): biochemical pActivity 6.65
- SCN11A (sodium voltage-gated channel alpha subunit 11): blocker; drug target
- CYP1A2 (cytochrome P450 family 1 subfamily A member 2): biochemical pActivity 5.5
- KCNH2 (potassium voltage-gated channel subfamily H member 2): biochemical pActivity 5.48
- LEF: biochemical pActivity 5.3
- HRH1 (histamine receptor H1): biochemical pActivity 5.07
- ROS1 (ROS proto-oncogene 1, receptor tyrosine kinase): biochemical pActivity 5.6
- PDE4D (phosphodiesterase 4D): biochemical pActivity 4.96
- SCN8A (sodium voltage-gated channel alpha subunit 8): blocker; drug target
- CYP2C9 (cytochrome P450 family 2 subfamily C member 9): biochemical pActivity 5.6
- THRB (thyroid hormone receptor beta): biochemical pActivity 4.97
- CYP2D6 (cytochrome P450 family 2 subfamily D member 6 (gene/pseudogene)): biochemical pActivity 5.3
- CHRM2 (cholinergic receptor muscarinic 2): biochemical pActivity 5.55
- SLC6A2 (solute carrier family 6 member 2): biochemical pActivity 5.64
- LMNA (lamin A/C): biochemical pActivity 5.35
- SCN9A (sodium voltage-gated channel alpha subunit 9): blocker; drug target
- SLC6A3 (solute carrier family 6 member 3): biochemical pActivity 5.32
- SCN5A (sodium voltage-gated channel alpha subunit 5): blocker
- CHRM4 (cholinergic receptor muscarinic 4): biochemical pActivity 4.87
- IMPA1 (inositol monophosphatase 1): biochemical pActivity 8.89
- DRD4 (dopamine receptor D4): biochemical pActivity 5.39
- RORC (RAR related orphan receptor C): biochemical pActivity 4.75
- ACHE (acetylcholinesterase (Yt blood group)): biochemical pActivity 6.74
- TGR: biochemical pActivity 6.5
- SCN10A (sodium voltage-gated channel alpha subunit 10): inhibitor
- MAPT (microtubule associated protein tau): biochemical pActivity 5.0
- CHRM5 (cholinergic receptor muscarinic 5): biochemical pActivity 4.8
- HTR2A (5-hydroxytryptamine receptor 2A): biochemical pActivity 5.33
- CYP3A4 (cytochrome P450 family 3 subfamily A member 4): biochemical pActivity 4.5
- SCN3A (sodium voltage-gated channel alpha subunit 3): blocker; drug target
- SCN4A (sodium voltage-gated channel alpha subunit 4): blocker; drug target
- ADRA1A (adrenoceptor alpha 1A): biochemical pActivity 5.01
- TRPV3 (transient receptor potential cation channel subfamily V member 3): cellular pActivity 5.5
